Organism: Homo sapiens
Source: miEAA, GO Annotations indirect mature

microRNAs (92):
- hsa-miR-629-3p
- hsa-miR-6840-3p
- hsa-miR-6849-3p
- hsa-miR-193b-3p
- hsa-miR-106b-3p
- hsa-miR-92a-3p
- hsa-miR-6883-5p
- hsa-miR-550b-2-5p
- hsa-miR-7-5p
- hsa-miR-6736-3p
- hsa-miR-4537
- hsa-miR-508-5p
- hsa-miR-324-5p
- hsa-miR-1202
- hsa-miR-548s
- hsa-miR-5186
- hsa-miR-377-5p
- hsa-miR-8055
- hsa-miR-7854-3p
- hsa-miR-6783-5p
- hsa-miR-6864-3p
- hsa-miR-6811-3p
- hsa-miR-1343-5p
- hsa-miR-323b-3p
- hsa-miR-766-5p
- hsa-miR-6880-5p
- hsa-miR-3689d
- hsa-miR-4700-5p
- hsa-miR-5699-3p
- hsa-miR-129-5p
- hsa-miR-4713-5p
- hsa-miR-149-5p
- hsa-miR-6134
- hsa-miR-4421
- hsa-miR-16-2-3p
- hsa-miR-6732-3p
- hsa-miR-483-5p
- hsa-miR-4728-5p
- hsa-miR-1227-3p
- hsa-miR-939-3p
- hsa-miR-6825-5p
- hsa-miR-6852-5p
- hsa-miR-3175
- hsa-miR-7106-5p
- hsa-miR-4768-3p
- hsa-miR-6512-3p
- hsa-miR-5006-5p
- hsa-miR-766-3p
- hsa-miR-195-3p
- hsa-miR-4453
- hsa-miR-6785-5p
- hsa-miR-4755-3p
- hsa-miR-149-3p
- hsa-miR-6783-3p
- hsa-miR-3150a-3p
- hsa-miR-665
- hsa-miR-6832-3p
- hsa-miR-6763-5p
- hsa-miR-6514-3p
- hsa-miR-6499-3p
- hsa-miR-6867-3p
- hsa-miR-939-5p
- hsa-miR-4667-5p
- hsa-miR-3972
- hsa-miR-550a-5p
- hsa-miR-3190-5p
- hsa-miR-8089
- hsa-miR-455-3p
- hsa-miR-3672
- hsa-miR-1271-3p
- hsa-miR-3127-3p
- hsa-miR-4267
- hsa-miR-652-3p
- hsa-miR-214-5p
- hsa-miR-6086
- hsa-miR-1343-3p
- hsa-miR-4722-5p
- hsa-miR-6720-5p
- hsa-miR-580-5p
- hsa-miR-3926
- hsa-miR-6851-5p
- hsa-miR-5093
- hsa-miR-6756-3p
- hsa-miR-4538
- hsa-miR-7847-3p
- hsa-miR-6516-5p
- hsa-miR-7977
- hsa-miR-550a-3-5p
- hsa-miR-615-3p
- hsa-miR-3145-5p
- hsa-miR-6742-3p
- hsa-miR-765

microRNA set: cysteine biosynthetic process from serine (GO:0006535)
